# Lhx5 (LIM homeobox protein 5)

Organism: Mus musculus
Source: TransmiR v3, ChIP-seq

Level 1: binding at a predicted promoter (1):
mmu-mir-6236
